Marburg marburgvirus matrix protein (gene: VP24)
Homo sapiens, Enrichr library Virus-Host PPI P-HIPSTer 2020

Set type: human proteins that interact, or are predicted to interact, with a virus or viral protein
Resource: http://phipster.org/

Genes (15):
APP, ATM, BRCA1, ESR1, GRB2, SFN, SRC, STAT1, STAT3, YWHAB, YWHAE, YWHAG, YWHAH, YWHAQ, YWHAZ
